Curated Gene Ontology annotations of one organism
Evidence codes: EXP inferred from experiment; ISS sequence or structural similarity

dUTP diphosphatase activity (molecular function, GO:0004170)
- OPG046 (Deoxyuridine 5'-triphosphate nucleotidohydrolase): enables, ISS

mRNA 5'-triphosphate monophosphatase activity (molecular function, GO:0140818)
- E1R (mRNA-capping enzyme catalytic subunit): enables, ISS

poly(A) RNA polymerase activity (molecular function, GO:1990817)
- OPG063 (Poly(A) polymerase catalytic subunit): enables, ISS

extracellular region (cellular component, GO:0005576)
- CRMB2 (Soluble TNF receptor II): located in, EXP PMID:8091665

host cell cytoplasm (cellular component, GO:0030430)
- OPG088 (Glutaredoxin-2): located in, ISS

host cell membrane (cellular component, GO:0033644)
- OPG185 (Protein OPG185): located in, ISS

virion membrane (cellular component, GO:0055036)
- OPG185: located in, ISS
- OPG155 (Envelope protein OPG155): located in, ISS

Organism: Cowpox virus (strain GRI-90)
